# miR-451

Organism: Homo sapiens
Source: TargetScan Human 7.2
Method: predicted from conserved seed matches in 3' UTRs; 8mer sites are usually the strongest, then 7mer-m8 and 7mer-A1

Predicted targets whose best site is 7mer-a1 (4):
FBXO33, GATAD2B, MEF2D, VAPA

Predicted targets whose best site is 7mer-m8 (19):
- TRIM66 (tripartite motif containing 66)
- SZRD1 (SUZ RNA binding domain containing 1)
- SAMD4B (sterile alpha motif domain containing 4B)
- TSC1 (TSC complex subunit 1)
- CDKN2D (cyclin dependent kinase inhibitor 2D)
- AEBP2 (AE binding protein 2)
- DKFZP779J2370
- EMSY (EMSY transcriptional repressor, BRCA2 interacting)
- MIF (macrophage migration inhibitory factor)
- BTBD9 (BTB domain containing 9)
- S1PR2 (sphingosine-1-phosphate receptor 2)
- PRICKLE2 (prickle planar cell polarity protein 2)
- TBX1 (T-box transcription factor 1)
- PSMD11 (proteasome 26S subunit, non-ATPase 11)
- CAB39 (calcium binding protein 39)
- DBNL (drebrin like)
- PRR12 (proline rich 12)
- PMM2 (phosphomannomutase 2)
- YWHAZ (tyrosine 3-monooxygenase/tryptophan 5-monooxygenase activation protein zeta)

Predicted targets whose best site is 8mer (6):
ATF2, GK, OSR1, PSMB8, TTN, VPS18
